# Hepatitis E virus full_polyprotein 1..1693

Organism: Homo sapiens
Source: Enrichr library Virus-Host PPI P-HIPSTer 2020
Set type: human proteins that interact, or are predicted to interact, with a virus or viral protein
Resource: http://phipster.org/

Genes (11):
YWHAB, YWHAH, YWHAZ, YWHAG, YWHAE, MACROD2, TASP1, YWHAQ, SFN, ASRGL1, AGA
